Pathway: UDP-glucose biosynthesis
Species: Saccharomyces cerevisiae
Database: YeastCyc, ConsensusPathDB

Genes (4):
PGM1, PGM2, UGP1, YHL012W
